# mechanistically

Organism: Homo sapiens
Source: Harmonizome dataset GeneRIF Biological Term Annotations
Set type: biological term
Association: gene-biological term associations from literature-supported statements describing functions of genes
Measurement: association by literature curation

Genes (72):
DIAPH1, STAT5A, LY96, HMGB1, CHI3L1, IDO1, WNK1, NEDD4, AKT1, CCNG1, HMGA1, CD200R1, CCND1, RBP2, RTN4, SERPINE1, SHH, IGF2, DEFA5, SIL1, DPP4, TNIP1, DEFA1, CHEK1, POLH,
ALDH7A1, MAVS, BAMBI, KIF11, MSLN, NF1, RAB7A, DDIT3, SMC1A, FGB, SMAD7, ATF6, CTNNB1, NFKB1, RPL5, CD14, EGFR, CDKN1A, EPAS1, SIRT4, SNAI1, TARDBP, TBK1, CERS6, TP53,
LIMS1, SLC16A1, SOD1, IRF5, BCLAF1, ICAM1, ISG15, PPARG, KIF4A, ABCB1, CEACAM1, PTX3, HIF1A, ADGRB1, RUNX2, PLAT, BCL2L11, LGI1, FOLR1, KIF2C, ADA, CNBP
